# regulation of seed growth

Organism: Arabidopsis thaliana
Source: Gene Ontology annotations
Aspect: biological process
Evidence codes: IEA electronic annotation; IMP mutant phenotype

Any process that modulates the frequency, rate or extent of growth of the seed of an plant.

Genes annotated directly (13):
- AT1G17145 (RING/U-box superfamily protein): involved in, IMP PMID:24045020
- AT1G78420 (RING/U-box superfamily protein): involved in, IMP PMID:24045020
- AT3G11580 (AP2/B3-like transcriptional factor family protein): acts upstream of or within, IMP PMID:25783029
- CLE8 (CLAVATA3/ESR-RELATED 8): acts upstream of or within, IMP PMID:22427333
- DA1 (DA1): involved in, IMP PMID:24045020
- IKU1 (VQ motif-containing protein): acts upstream of or within, IMP PMID:20545893
- MYB56 (myb domain protein 56): involved in, IMP PMID:23911125
- RR1 (response regulator 1): acts upstream of or within, IMP PMID:23482873
- RR10 (response regulator 10): acts upstream of or within, IMP PMID:23482873 | involved in, IEA
- RR12 (response regulator 12): acts upstream of or within, IMP PMID:23482873 | involved in, IEA
- RR2 (response regulator 2): acts upstream of or within, IMP PMID:23482873
- SHB1 (EXS (ERD1/XPR1/SYG1) family protein): acts upstream of or within, IMP PMID:19141706
- XIP1 (Leucine-rich repeat transmembrane protein kinase family protein): acts upstream of or within, IMP PMID:32317363

Identifier: GO:0080113
Synonyms: regulation of seed size
Parent terms: is a regulation of developmental growth
Regulates: regulates seed growth
